Syndecans (SDC)
Homo sapiens, HGNC gene groups

Syndecans are single transmembrane domain proteins that are thought to act as coreceptors, especially for G protein-coupled receptors. These core proteins carry three to five heparan sulfate and chondroitin sulfate chains, which allow for interaction with a large variety of ligands including fibroblast growth factors, vascular endothelial growth factor, transforming growth factor -beta, fibronectin and antithrombin -1. Interactions between fibronectin and some syndecans can be modulated by the extracellular matrix protein tenascin C.

Identifier: HGNC group 571
Parent terms: subgroup of Proteoglycans

Members (4):
- SDC1 (syndecan 1)
- SDC2 (syndecan 2)
- SDC3 (syndecan 3)
- SDC4 (syndecan 4)
